carbohydrate transmembrane transporter activity
Canis lupus familiaris, Gene Ontology annotations

Enables the transfer of carbohydrate from one side of a membrane to the other.

Identifier: GO:0015144
Parent terms: is a transmembrane transporter activity
Child terms with annotated genes: carbohydrate:monoatomic cation symporter activity (13); oligosaccharide transmembrane transporter activity (4); glycerol transmembrane transporter activity (7); sugar transmembrane transporter activity (23)
Aspect: molecular function
Evidence codes: IEA electronic annotation

Genes annotated directly (1):
- TMEM144 (transmembrane protein 144): enables, IEA

Further genes annotated to more specific terms (32):
- AQP1 (aquaporin 1)
- AQP10 (aquaporin 10)
- AQP11 (aquaporin 11)
- AQP2 (aquaporin 2)
- AQP3 (aquaporin 3)
- AQP7 (aquaporin 7)
- AQP9 (aquaporin 9)
- FDFT1 (farnesyl-diphosphate farnesyltransferase 1)
- LOC489640 (solute carrier family 2, facilitated glucose transporter member 5)
- LOC607647 (sodium/glucose cotransporter 1-like)
- SLC23A1 (solute carrier family 23 member 1)
- SLC2A1 (solute carrier family 2 member 1)
- SLC2A10 (solute carrier family 2 member 10)
- SLC2A11 (solute carrier family 2 member 11)
- SLC2A12 (solute carrier family 2 member 12)
- SLC2A2 (solute carrier family 2 member 2)
- SLC2A3 (solute carrier family 2 member 3)
- SLC2A4 (solute carrier family 2 member 4)
- SLC2A8 (solute carrier family 2 member 8)
- SLC2A9 (solute carrier family 2 member 9)
- SLC45A1 (solute carrier family 45 member 1)
- SLC45A2 (solute carrier family 45 member 2)
- SLC45A3 (solute carrier family 45 member 3)
- SLC45A4 (solute carrier family 45 member 4)
- SLC50A1 (solute carrier family 50 member 1)
- SLC5A1 (solute carrier family 5 member 1)
- SLC5A10 (solute carrier family 5 member 10)
- SLC5A11 (solute carrier family 5 member 11)
- SLC5A2 (solute carrier family 5 member 2)
- SLC5A3 (solute carrier family 5 member 3)
- SLC5A4 (solute carrier family 5 member 4)
- SLC5A9 (solute carrier family 5 member 9)
